Organism: Macaca mulatta
Source: Gene Ontology annotations
Aspect: biological process
Evidence codes: IEA electronic annotation; ISS sequence or structural similarity

Genes annotated directly (5):
- SOD1 (superoxide dismutase 1): involved in, ISS
- MBD5 (methyl-CpG binding domain protein 5): involved in, ISS
- STAT5A (signal transducer and activator of transcription 5A): involved in, IEA
- FTO (FTO alpha-ketoglutarate dependent dioxygenase): involved in, IEA
- STAT5B (signal transducer and activator of transcription 5B): involved in, IEA

Further genes annotated to more specific terms (9):
- GDF15 (growth differentiation factor 15)
- GHR (growth hormone receptor)
- GHRHR (growth hormone releasing hormone receptor)
- GHSR (growth hormone secretagogue receptor)
- PLS1 (plastin 1)
- PPIB (peptidylprolyl isomerase B)
- SH3PXD2B (SH3 and PX domains 2B)
- SMO (smoothened, frizzled class receptor)
- VIL1 (villin 1)

GO term: regulation of multicellular organism growth
Any process that modulates the frequency, rate or extent of growth of the body of an organism so that it reaches its usual body size.
Identifier: GO:0040014
Synonyms: regulation of body growth; regulation of body size
Parent terms: is a regulation of developmental growth; is a regulation of multicellular organismal process
Regulates: regulates multicellular organism growth
Child terms with annotated genes: negative regulation of multicellular organism growth (1); positive regulation of multicellular organism growth (8)
